microRNA set: proteasome core complex, beta-subunit complex (GO:0019774)
Species: Homo sapiens
Database: miEAA, GO Annotations indirect mature

microRNAs (172):
hsa-let-7c-5p, hsa-miR-103a-2-5p, hsa-miR-106a-3p, hsa-miR-107, hsa-miR-10a-5p, hsa-miR-1193, hsa-miR-122-5p, hsa-miR-1226-3p, hsa-miR-1229-3p, hsa-miR-1237-3p, hsa-miR-124-3p, hsa-miR-1247-3p, hsa-miR-1248, hsa-miR-1257, hsa-miR-125b-5p, hsa-miR-1267, hsa-miR-129-5p, hsa-miR-1304-3p, hsa-miR-1307-3p, hsa-miR-130a-3p, hsa-miR-130b-3p, hsa-miR-130b-5p, hsa-miR-1343-3p, hsa-miR-142-3p, hsa-miR-1470,
hsa-miR-15a-5p, hsa-miR-15b-5p, hsa-miR-16-5p, hsa-miR-183-5p, hsa-miR-185-3p, hsa-miR-18a-3p, hsa-miR-18a-5p, hsa-miR-1914-5p, hsa-miR-192-5p, hsa-miR-193b-5p, hsa-miR-195-5p, hsa-miR-200c-5p, hsa-miR-204-3p, hsa-miR-208a-3p, hsa-miR-208b-3p, hsa-miR-215-3p, hsa-miR-215-5p, hsa-miR-216a-5p, hsa-miR-218-5p, hsa-miR-221-3p, hsa-miR-2276-5p, hsa-miR-2392, hsa-miR-23a-5p, hsa-miR-23b-5p, hsa-miR-25-3p,
hsa-miR-2682-3p, hsa-miR-26b-5p, hsa-miR-29b-2-5p, hsa-miR-301a-3p, hsa-miR-301b-3p, hsa-miR-30e-5p, hsa-miR-3135b, hsa-miR-3157-5p, hsa-miR-3180-5p, hsa-miR-3183, hsa-miR-3184-3p, hsa-miR-3194-3p, hsa-miR-3194-5p, hsa-miR-3605-3p, hsa-miR-361-3p, hsa-miR-3613-3p, hsa-miR-3617-5p, hsa-miR-3652, hsa-miR-3658, hsa-miR-3664-5p, hsa-miR-3666, hsa-miR-367-5p, hsa-miR-3679-3p, hsa-miR-383-3p, hsa-miR-423-3p,
hsa-miR-4287, hsa-miR-4295, hsa-miR-431-5p, hsa-miR-4430, hsa-miR-4469, hsa-miR-4482-3p, hsa-miR-454-3p, hsa-miR-4638-5p, hsa-miR-4646-5p, hsa-miR-4667-3p, hsa-miR-4685-3p, hsa-miR-4691-3p, hsa-miR-4711-3p, hsa-miR-4714-5p, hsa-miR-4723-3p, hsa-miR-4747-5p, hsa-miR-4755-3p, hsa-miR-4772-3p, hsa-miR-4786-3p, hsa-miR-4797-5p, hsa-miR-488-3p, hsa-miR-498-5p, hsa-miR-499a-5p, hsa-miR-5001-3p, hsa-miR-5007-5p,
hsa-miR-5008-3p, hsa-miR-504-3p, hsa-miR-506-3p, hsa-miR-514a-5p, hsa-miR-5193, hsa-miR-5196-5p, hsa-miR-5197-5p, hsa-miR-520a-5p, hsa-miR-525-5p, hsa-miR-550a-3p, hsa-miR-550b-3p, hsa-miR-5571-5p, hsa-miR-564, hsa-miR-5691, hsa-miR-593-5p, hsa-miR-6078, hsa-miR-615-3p, hsa-miR-636, hsa-miR-641, hsa-miR-642a-5p, hsa-miR-651-3p, hsa-miR-659-3p, hsa-miR-660-3p, hsa-miR-668-5p, hsa-miR-671-5p,
hsa-miR-6720-3p, hsa-miR-6732-5p, hsa-miR-6733-3p, hsa-miR-6736-3p, hsa-miR-6737-3p, hsa-miR-6741-3p, hsa-miR-6742-3p, hsa-miR-6747-3p, hsa-miR-6749-3p, hsa-miR-6752-3p, hsa-miR-676-5p, hsa-miR-6769b-3p, hsa-miR-6773-3p, hsa-miR-6778-3p, hsa-miR-6781-3p, hsa-miR-6783-3p, hsa-miR-6787-3p, hsa-miR-6791-3p, hsa-miR-6798-5p, hsa-miR-6801-5p, hsa-miR-6805-3p, hsa-miR-6812-3p, hsa-miR-6817-3p, hsa-miR-6819-3p, hsa-miR-6829-3p,
hsa-miR-6836-3p, hsa-miR-6843-3p, hsa-miR-6848-3p, hsa-miR-6852-5p, hsa-miR-6867-3p, hsa-miR-6868-3p, hsa-miR-6873-3p, hsa-miR-6877-3p, hsa-miR-6890-3p, hsa-miR-6892-3p, hsa-miR-7110-3p, hsa-miR-7113-3p, hsa-miR-7157-3p, hsa-miR-7159-3p, hsa-miR-744-5p, hsa-miR-767-5p, hsa-miR-7856-5p, hsa-miR-7977, hsa-miR-924, hsa-miR-92a-3p, hsa-miR-92b-3p, hsa-miR-939-3p
